microRNA set: glycine-tRNA ligase activity (GO:0004820)
Species: Homo sapiens
Database: miEAA, GO Annotations indirect mature

microRNAs (3):
hsa-let-7c-5p, hsa-miR-93-5p, hsa-miR-16-5p
